Cell type: T helper cell, Pancreas
Species: Homo sapiens
Database: CellMarker 2.0
Papers: Risk variants disrupting enhancers of TH1 and TREG cells in type 0 diabetes. Proceedings of the National Academy of Sciences of the United States of America 2019 (PMID 30910956)
Tissue: Pancreas
Condition: normal

Marker genes (5):
- CCR6 (C-C motif chemokine receptor 6): review (PMID 30910956)
- CD3: review (PMID 30910956)
- CD4 (CD4 molecule): review (PMID 30910956)
- CD45RO: review (PMID 30910956)
- CXCR3 (C-X-C motif chemokine receptor 3): review (PMID 30910956)
